low-density lipoprotein particle clearance (GO:0034383)
Mus musculus, miEAA, GO Annotations indirect mature

microRNAs (10):
mmu-miR-122-5p mmu-miR-29a-3p mmu-miR-3090-3p mmu-miR-345-3p mmu-miR-1941-5p mmu-miR-223-3p mmu-miR-301b-3p mmu-miR-19b-3p mmu-miR-124-3p mmu-miR-201-5p
